regulation of signal transduction (GO:0009966)
Danio rerio, FishEnrichr library GO Biological Process 2018

Set type: genes annotated to a Gene Ontology biological process

Genes (51):
ntrk3a tmem237a epha3 ryk sash1b igfbp6a igf1ra musk ntrk2a ltk ros1 sash1a usp33 sash3 mecom dzip1 rfng pappa2 adcyap1a pkp3a tgif1 epha4b ankmy2a vhl shha
csk mertka ankmy2b ift122 tmem88b ror2 tek pkp3b pkp4 spred1 epha8 ntrk3b crabp2a ncln epha4a ror1 epha7 pkp2 ptpro epha6 igfbp6b tmem237b mfng epha4l rwdd3
ntrk2b
